protein folding
Macaca mulatta, Gene Ontology annotations

The process of assisting in the covalent and noncovalent assembly of single chain polypeptides or multisubunit complexes into the correct tertiary structure.

Identifier: GO:0006457
Parent terms: is a cellular process; part of protein maturation
Child terms with annotated genes: 'de novo' protein folding (6); protein folding in endoplasmic reticulum (6); protein refolding (21)
Aspect: biological process
Evidence codes: IBA biological aspect of ancestor; IEA electronic annotation; ISS sequence or structural similarity

Genes annotated directly (3):
- CRTAP (cartilage associated protein): involved in, ISS
- PDIA4 (protein disulfide isomerase family A member 4): involved in, IBA; ISS
- PPIB (peptidylprolyl isomerase B): involved in, IBA; IEA; ISS

Genes annotated directly: involved in, IBA; IEA (36):
- A0A1D5Q6J4
- A0A1D5QHK7
- A0A5F7ZUX8
- A0A5F8A0A9
- A0A5F8A222
- A0A5F8A6W5
- A0A5F8ABS2
- AHSP (alpha hemoglobin stabilizing protein)
- CALR (calreticulin)
- CALR3 (calreticulin 3)
- CCT2 (chaperonin containing TCP1 subunit 2)
- CCT5 (chaperonin containing TCP1 subunit 5)
- CCT6B (chaperonin containing TCP1 subunit 6B)
- CCT7 (chaperonin containing TCP1 subunit 7)
- CDC37 (cell division cycle 37, HSP90 cochaperone)
- DNAJB12 (DnaJ heat shock protein family (Hsp40) member B12)
- DNAJB14 (DnaJ heat shock protein family (Hsp40) member B14)
- DNAJB5 (DnaJ heat shock protein family (Hsp40) member B5)
- DNAJB6 (DnaJ heat shock protein family (Hsp40) member B6)
- DNAJC25 (DnaJ heat shock protein family (Hsp40) member C25)
- DNAJC5 (DnaJ heat shock protein family (Hsp40) member C5)
- ERP44 (endoplasmic reticulum protein 44)
- F6PMJ6
- F6YD24
- FKBP4 (FKBP prolyl isomerase 4)
- FKBP5 (FKBP prolyl isomerase 5)
- HSP90AA1 (heat shock protein 90 alpha family class A member 1)
- LOC100430373 (peptidyl-prolyl cis-trans isomerase A)
- LOC693438 (heat shock 60kDa protein 1 (chaperonin)-like)
- PDIA5 (protein disulfide isomerase family A member 5)
- PFDN2 (prefoldin subunit 2)
- PFDN4 (prefoldin subunit 4)
- PPIC (peptidylprolyl isomerase C)
- PPIF (peptidylprolyl isomerase F)
- PPIH (peptidylprolyl isomerase H)
- TBCD (tubulin folding cofactor D)

Genes annotated directly: involved in, IEA; IBA (23):
CANX CCT3 CCT4 CCT6A CCT8 CLGN DNAJB1 DNAJB13 DNAJB4 FKBP9 HSP90AB1 HSP90B1 HSPD1 NKTR PFDN1 PFDN6 PPIA PPID PPIE PPIG TCP1 TRAP1 VBP1

Genes annotated directly: involved in, IEA (53):
RIC8A, PSMD9, RIC3, COX19, MESD, DNAJA4, CWC27, TSC1, CCDC47, PPIL3, MKKS, CLPX, PPIL1, TBCE, BAG1, PPIL2, BAG5, MOB4, HSPB1, CLU, CHORDC1, LYRM7, NMNAT3, DNAJA3, WDR83OS,
PDRG1, NPPA, BAG3, HSPA9, LOC720015, BAG2, GRPEL1, BAG4, FKBP8, CDC123, FKBP6, ERO1A, MAN2B1, HSPB6, DNAJB11, DNAJA2, HSPE1, DNAJA1, PET100, PFDN5, GRPEL2, NPPB, TUBA4A, RANBP2, NPPC,
TRIM5, P3H1, DNAJB2

Genes annotated directly: involved in, IBA (42):
- DNLZ (DNL-type zinc finger)
- PTGES3 (prostaglandin E synthase 3)
- HSPA4 (heat shock protein family A (Hsp70) member 4)
- FKBP10 (FKBP prolyl isomerase 10)
- PDCL2 (phosducin like 2)
- AHSA1 (activator of HSP90 ATPase activity 1)
- AIP (aryl hydrocarbon receptor interacting protein)
- EEF1E1 (eukaryotic translation elongation factor 1 epsilon 1)
- UNC45B (unc-45 myosin chaperone B)
- PDCL3 (phosducin like 3)
- DNAJB7 (DnaJ heat shock protein family (Hsp40) member B7)
- QSOX1 (quiescin sulfhydryl oxidase 1)
- FKBP1B (FKBP prolyl isomerase 1B)
- TTC9C (tetratricopeptide repeat domain 9C)
- NUDC (nuclear distribution C, dynein complex regulator)
- FKBP1A (FKBP prolyl isomerase 1A)
- ERP27 (endoplasmic reticulum protein 27)
- ARL2 (ADP ribosylation factor like GTPase 2)
- AIPL1 (aryl hydrocarbon receptor interacting protein like 1)
- CDC37L1 (cell division cycle 37 like 1, HSP90 cochaperone)
- UNC45A (unc-45 myosin chaperone A)
- LOC693699 (nudC domain-containing protein 2)
- P4HB (prolyl 4-hydroxylase subunit beta)
- PDIA3 (protein disulfide isomerase family A member 3)
- A0A1D5RCW3
- ST13 (ST13 Hsp70 interacting protein)
- TTC9B (tetratricopeptide repeat domain 9B)
- A0A1D5QRA2
- HSPH1 (heat shock protein family H (Hsp110) member 1)
- ZPR1 (ZPR1 zinc finger)
- HSPA4L (heat shock protein family A (Hsp70) member 4 like)
- A0A5F7ZZI9
- TTC4 (tetratricopeptide repeat domain 4)
- PDIA2 (protein disulfide isomerase family A member 2)
- PDILT (protein disulfide isomerase like, testis expressed)
- A0A1D5R137
- TTC9 (tetratricopeptide repeat domain 9)
- DNAJC18 (DnaJ heat shock protein family (Hsp40) member C18)
- CCT8L2 (chaperonin containing TCP1 subunit 8 like 2)
- AHSA2 (activator of HSP90 ATPase homolog 2)
- QSOX2 (quiescin sulfhydryl oxidase 2)
- A0A5F8AF49

Further genes annotated to more specific terms (22):
- PBDC1 (polysaccharide biosynthesis domain containing 1)
- HSPA5 (heat shock protein family A (Hsp70) member 5)
- ERP29 (endoplasmic reticulum protein 29)
- HSPA8 (heat shock protein family A (Hsp70) member 8)
- SDF2 (stromal cell derived factor 2)
- DNAJC2 (DnaJ heat shock protein family (Hsp40) member C2)
- HSPB2 (heat shock protein family B (small) member 2)
- HSPA1L (heat shock protein family A (Hsp70) member 1 like)
- TELO2 (telomere maintenance 2)
- DNAJC3 (DnaJ heat shock protein family (Hsp40) member C3)
- SELENOF (selenoprotein F)
- LONP1 (lon peptidase 1, mitochondrial)
- DNAJC10 (DnaJ heat shock protein family (Hsp40) member C10)
- CRYAA (crystallin alpha A)
- CRYAB (crystallin alpha B)
- HSPA13 (heat shock protein family A (Hsp70) member 13)
- HSPA2 (heat shock protein family A (Hsp70) member 2)
- LOC709412 (heat shock cognate 71 kDa protein-like)
- SDF2L1 (stromal cell derived factor 2 like 1)
- HSPA14 (heat shock protein family A (Hsp70) member 14)
- ERO1B (endoplasmic reticulum oxidoreductase 1 beta)
- LOC720054 (heat shock 70 kDa protein 1A)
